lateral larval melanophore stripe
Danio rerio, ZFIN single-gene phenotypes, by affected structure or process

The larval melanophore stripe that is at the level of the horizontal myoseptum.

Identifier: ZFA:0005223
Parent terms: is a larval melanophore stripe
Aspect: zebrafish anatomy

Genes whose perturbation gives this phenotype (10):
- cars1 (cysteinyl-tRNA synthetase 1): (melanocyte decreased amount) cars1<sa964/sa964> (TL) ZDB-PUB-120207-1
- cpsf1 (cleavage and polyadenylation specific factor 1): (melanocyte decreased amount) cpsf1<zdfI8a12/zdfI8a12> (AB) ZDB-PUB-110221-22; (melanocyte decreased amount) cpsf1<zdfI8a12/+>; cpsf1<hi2675Tg/+> ZDB-PUB-110221-22
- dicer1 (dicer 1, ribonuclease III): (melanocyte decreased amount) WT + MO1-dicer1 ZDB-PUB-190308-12; (melanocyte decreased amount) dicer1<sa9205/sa9205> ZDB-PUB-190308-12
- ful: (has fewer parts of type melanocyte) ful<tq279/tq279> ZDB-PUB-970210-32
- kita (KIT proto-oncogene, receptor tyrosine kinase a): (melanocyte decreased amount) kita<b5/b5> ZDB-PUB-090324-10; (melanocyte decreased amount) kita<b5/+>; kita<w34b/+> ZDB-PUB-090324-10; (melanocyte decreased amount) kita<w34b/w34b> (AB) ZDB-PUB-090324-10
- mc1r (melanocortin 1 receptor): (melanocyte decreased amount) mc1r<iim18/iim18> (TU) ZDB-PUB-190701-16; (melanocyte decreased amount) mc1r<iim17/iim17> (TU) ZDB-PUB-190701-16; (melanocyte decreased amount) mc1r<iim19/iim19> (TU) ZDB-PUB-190701-16
- meox1 (mesenchyme homeobox 1): (absent) meox1<tm26/tm26> ZDB-PUB-970210-32
- prdm1a (PR domain containing 1a, with ZNF domain): (lacks all parts of type melanocyte) prdm1a<tp39/tp39> ZDB-PUB-970210-32
- shoc2 (SHOC2 leucine rich repeat scaffold protein): (increased pigmentation) shoc2<uky102/uky102> ZDB-PUB-181018-7
- sulf1 (sulfatase 1): (has fewer parts of type melanocyte) WT + MO2-sulf1 ZDB-PUB-130422-14; (absent) WT + MO2-sulf1 ZDB-PUB-130422-14
